Organism: Xenopus laevis
Source: Alliance of Genome Resources disease annotations
Evidence codes: IEA electronic annotation

Associated genes (1):
- ercc3.L (excision repair cross-complementation group 3 L homeolog): implicated via orthology, IEA based on ERCC3 (Hsa)

Disease: photosensitive trichothiodystrophy 2
A photosensitive trichothiodystrophy that has material basis in homozygous or compound heterozygous mutation in the ERCC3 gene on chromosome 2q14.3.
Identifier: DOID:0111869
Synonyms: TTD2
Parent terms: is a autosomal recessive disease; is a photosensitive trichothiodystrophy
